# GSG2 human kinase ARCHS4 coexpression

Organism: Homo sapiens
Source: Enrichr library ARCHS4 Kinases Coexp
Set type: genes whose expression correlates most with the named gene across public RNA-seq samples
Resource: http://amp.pharm.mssm.edu/archs4

Genes (299):
BRD2, SLC1A5, SAE1, INCENP, CTPS1, ZWINT, TARS1, SPAG5, IARS1, EIF3B, EIF4H, RFWD3, KIF4A, MTA2, MCM5, BLTP2, ARHGAP11A, URB2, ORC1, BOP1, BCOR, XPOT, NOC2L, GANAB, LMNB2,
NOLC1, KIF23, SMARCC1, ATAD3A, PKMYT1, HCFC1, MDC1, MARS2, CDC25A, KPNB1, CENPO, LARP1, DHX9, CCAR2, NUP188, PA2G4, KLHL15, CCNA2, TACC3, ESPL1, ANLN, PHB2, PLK1, E2F8, TMEM201,
BUB1, ANAPC1, CKAP5, CCT3, NUP153, RPS17, TIMELESS, MAZ, PKM, CDT1, RCC1, TICRR, ACLY, SRSF2, PPM1G, ZBTB12, TKT, SF3B3, CCDC86, GRWD1, PGAM1, MCM4, CARM1, PRPF8, TOPBP1,
HSPA9, NUFIP2, E2F1, FANCI, TFDP1, GATAD2A, NCAPG, NCAPG2, PSME3, PPP5C, TRIP13, NOP14, AURKA, SF3A1, ZMYND19, HSPD1, SERBP1, H2AX, ICE1, XPO5, GART, EIF4G1, SYNCRIP, UBTF, SMPD4,
RRS1, CCT7, SRRT, RAD23B, CEP55, CDCA4, MYBBP1A, NCAPD3, SENP3, PFAS, ETF1, UBAP2L, TWNK, SRSF1, KIF2C, YARS1, SUPT6H, TSR1, UPF1, MRPS2, SMC4, SMARCD1, UBE2S, POLE, IRAK1,
PLK4, RECQL4, GCN1, SMC1A, SMG5, STIP1, CAD, DAZAP1, KIF20A, RRM2, RUMY3, MTOR, MCM2, CDC6, PAICS, SAPCD2, TRRAP, NCAPD2, CCNF, TCF3, HJURP, TRAP1, AEN, HUWE1, HNRNPF,
ICMT, DHFR, ATF4, NSD1, HMMR, PRKDC, SNRPA, SFPQ, KIF14, ZNF703, SNRPB, CHD4, ZNF367, KIFC1, BUB1B, HDAC1, CNOT1, ZNF598, CDC20, FEN1, PIP5K1A, EXO1, RAVER1, AURKB, IRS4,
SETD1A, ANP32A, PTBP1, MCM6, PRRC2A, CDCA5, USP5, NSUN2, STIL, LRPPRC, TCF19, SND1, POLA1, ASPM, TUBB, PWP2, MTHFD1L, PHB1, UBA2, PPIA, MCMBP, SF3B2, HEATR1, SSRP1, DDX21,
PABPC4, MRTO4, PSMD3, NOP9, SPINDOC, CCT5, NLE1, DHX37, GEMIN4, TTLL12, EIF5A, TMPO, SLC7A1, WDR5, NONO, NUP62, ALYREF, EEF2, RANBP1, THOP1, TRIM28, ENTR1, NACC1, HNRNPL, MYBL2,
DDX54, URB1, GTF3C4, CLUH, JPT2, ILF3, MCM3, PPRC1, MCM7, NCAPH, RBM12, U2AF2, PRPF19, HDGF, NEMP1, IPO4, IPO5, MELK, CSE1L, PGAM5, GINS1, PPAN, TCOF1, C1QBP, GTF3C1,
FOXM1, UBE3C, RAD54L, NPM3, SHMT2, PRMT1, HNRNPUL1, TOMM40, MCM10, POM121, KIF11, PKN3, HNRNPAB, XRCC6, KHSRP, YBX1, POLD1, RRP1B, HNRNPU, UNG, RACGAP1, CHERP, IPO7, PCNA, SNRNP200,
ATAD2, CHAF1A, TPX2, FKBP4, KIF22, LMNB1, PDCD11, VARS1, SRCAP, MTHFD1, KDM5C, NSD2, NUP210, RNF40, DEPDC1, NUP205, RCC2, PARP1, PES1, PRPS1, FANCA, LARS2, CDCA2, AHCY
